# Spliceosomal tri-snRNP complex

Organism: Homo sapiens
Source: Enrichr library Jensen COMPARTMENTS
Set type: proteins located in a subcellular compartment
Resource: http://compartments.jensenlab.org/

Genes (24):
PRPF31 LSM2 LSM5 PRPF6 SNU13 SNRPD1 TXNL4A SNRPG SNRPN LSM4 NAA38 LSM3 PRPF18 SNRPD3 PPIH SART1 LSM7 PRPF3 SNRPD2 LSM6 SNRPE ZMAT2 SNRPB PRPF4
